GO term: positive regulation of DNA strand elongation
Species: Mus musculus
Database: Gene Ontology annotations
Description: Any process that increases the rate, frequency or extent of DNA strand elongation. DNA strand elongation is the DNA metabolic process in which an existing DNA strand is extended by activities including the addition of nucleotides to the 3' end of the strand.
Identifier: GO:0060383
Parent terms: is a positive regulation of DNA metabolic process; is a regulation of DNA strand elongation
Regulates: positively regulates DNA strand elongation
Aspect: biological process
Evidence codes: ISO sequence orthology

Genes annotated directly (2):
- Pot1a (protection of telomeres 1A): involved in, ISO
- Pot1b (protection of telomeres 1B): involved in, ISO
